GO term: axonemal dynein complex assembly
Species: Xenopus laevis
Database: Gene Ontology annotations
Description: The aggregation, arrangement and bonding together of a set of components to form an axonemal dynein complex, a dynein complex found in eukaryotic cilia and flagella, in which the motor domain heads interact with adjacent microtubules to generate a sliding force which is converted to a bending motion.
Identifier: GO:0070286
Synonyms: dynein arm assembly
Parent terms: is a protein-containing complex assembly; part of axoneme assembly
Child terms with annotated genes: outer dynein arm assembly (7); inner dynein arm assembly (2)
Aspect: biological process
Evidence codes: EXP inferred from experiment; IEA electronic annotation; ISS sequence or structural similarity

Genes annotated directly (5):
- dnaaf10.L (dynein axonemal assembly factor 10 L homeolog): acts upstream of or within, ISS
- dnaaf11.L (dynein axonemal assembly factor 11 L homeolog): acts upstream of or within, ISS
- dnaaf3.L (dynein, axonemal, assembly factor 3 L homeolog): acts upstream of or within, IEA; ISS
- drc1.L (dynein regulatory complex subunit 1 L homeolog): acts upstream of or within, IEA; ISS
- tpx2.L (TPX2, microtubule-associated L homeolog): involved in, EXP PMID:PMC2175143

Genes annotated directly: acts upstream of or within, IEA (5):
daw1.S, dnaaf19.L, dnaaf2.L, dnaaf6.L, drc2.S

Further genes annotated to more specific terms (6):
- ccdc39.L (coiled-coil domain 39 molecular ruler complex subunit L homeolog)
- clxn.S (calaxin S homeolog)
- dnaaf8.L (dynein axonemal assembly factor 8 L homeolog)
- odad3.L (outer dynein arm docking complex subunit 3 L homeolog)
- odad4.L (outer dynein arm docking complex subunit 4 L homeolog)
- zmynd10.L (zinc finger MYND-type containing 10 L homeolog)
